# NUAK1 (NUAK family kinase 1)

Organism: Homo sapiens
Source: KEA3, PTMsigDB library
Content: substrates from PTMsigDB

Substrates (5):
- CASP6 (caspase 6)
- LATS1 (large tumor suppressor kinase 1)
- MAPT (microtubule associated protein tau)
- PPP1R12A (protein phosphatase 1 regulatory subunit 12A)
- TP53 (tumor protein p53)
